Organism: Candida albicans SC5314
Source: Gene Ontology annotations
Aspect: molecular function
Evidence codes: IBA biological aspect of ancestor; IDA direct assay; IEA electronic annotation

Genes annotated directly (3):
- GLK1 (glucokinase): enables, IEA
- HXK1 (hexokinase 1): enables, IDA PMID:39925016; IBA
- HXK2 (hexokinase 2): enables, IEA; IBA

GO term: mannokinase activity
Catalysis of the reaction: ATP + D-mannose = ADP + D-mannose 6-phosphate.
Identifier: GO:0019158
Parent terms: is a hexokinase activity
